# regulation of collagen fibril organization

Organism: Bos taurus
Source: Gene Ontology annotations
Aspect: biological process
Evidence codes: IEA electronic annotation

Any process that modulates the frequency, rate or extent of collagen fibril organization.

Genes annotated directly (2):
- AEBP1 (AE binding protein 1): involved in, IEA
- EFEMP2 (EGF containing fibulin extracellular matrix protein 2): involved in, IEA

Further genes annotated to more specific terms (6):
CHADL COLGALT1 DCN EMILIN1 RB1 TNXB

Identifier: GO:1904026
Synonyms: regulation of collagen fibril organisation; regulation of fibrillar collagen organization
Parent terms: is a regulation of extracellular matrix organization
Regulates: regulates collagen fibril organization
Child terms with annotated genes: negative regulation of collagen fibril organization (3); positive regulation of collagen fibril organization (4)
